DPM1 (Saccharomyces cerevisiae): relations recorded in curated interaction databases

DPM1 interacts with ALG14 (BioGRID) [PMID 22061998]; DMC1 (IntAct/BioGRID) [PMID 11805837]; ORC1 (BioGRID) [PMID 20595233]; RPN1 (BioGRID) [PMID 18757749]; RTN1 (BioGRID) [PMID 27129769]; SLF1 (BioGRID) [PMID 22271760]; SSA1 (BioGRID) [PMID 22940862]; SSA2 (IntAct) [PMID 16429126].